Organism: Homo sapiens
Source: Rat Genome Database disease ontology annotations
Evidence codes: IAGP association of genotype and phenotype

Genes annotated directly (2):
- LIAS (lipoic acid synthetase): IAGP from ClinVar; IAGP from OMIM; IAGP from ClinVar PMID:16199547; 5 more
- LOC112939935: IAGP from ClinVar PMID:28492532

Disease: Hyperglycinemia, Lactic Acidosis, and Seizures
Identifier: DOID:9000776
Synonyms: HGCLAS; LIAS-RELATED CONDITION; LIPOIC ACID SYNTHETASE DEFICIENCY; PDHLD; PYRUVATE DEHYDROGENASE LIPOIC ACID SYNTHETASE DEFICIENCY
Parent terms: is a epilepsy; is a lactic acidosis; is a Pyruvate Metabolism, Inborn Errors
